# Inherited Bone Marrow Failure Syndrome

Organism: Homo sapiens
Source: Harmonizome dataset DisGeNET Gene-Disease Associations
Set type: disease
Association: gene-disease associations curated from genetic association studies
Measurement: genetic association by data aggregation from genome-wide association and other genetic association studies

Genes (10):
- TERT (telomerase reverse transcriptase)
- RPS19 (ribosomal protein S19)
- DNAJC21 (DnaJ heat shock protein family (Hsp40) member C21)
- TINF2 (TERF1 interacting nuclear factor 2)
- DKC1 (dyskerin pseudouridine synthase 1)
- TP53 (tumor protein p53)
- WRAP53 (WD repeat containing antisense to TP53)
- MECOM (MDS1 and EVI1 complex locus)
- ERCC6L2 (ERCC excision repair 6 like 2)
- SBDS (SBDS ribosome maturation factor)

Link: https://www.disgenet.org/browser/0/1/0/C2986691
